# positive regulation of T cell chemotaxis (GO:0010820)

Organism: Mus musculus
Source: miEAA, GO Annotations indirect mature

microRNAs (27):
mmu-let-7b-5p, mmu-miR-1192, mmu-miR-122-5p, mmu-miR-124-3p, mmu-miR-136-5p, mmu-miR-146a-5p, mmu-miR-149-5p, mmu-miR-15a-5p, mmu-miR-17-5p, mmu-miR-186-5p, mmu-miR-19b-3p, mmu-miR-202-3p, mmu-miR-223-3p, mmu-miR-26a-5p, mmu-miR-297a-5p, mmu-miR-301b-3p, mmu-miR-3112-5p, mmu-miR-324-3p, mmu-miR-340-5p, mmu-miR-34b-5p, mmu-miR-362-5p, mmu-miR-376b-3p, mmu-miR-495-3p, mmu-miR-541-5p, mmu-miR-7b-5p,
mmu-miR-875-3p, mmu-miR-9-5p
